Organism: Homo sapiens
Source: miEAA, NPInter mature

microRNAs (66):
hsa-miR-103a-2-5p hsa-miR-107 hsa-miR-10a-3p hsa-miR-1184 hsa-miR-1237-3p hsa-miR-1273c hsa-miR-1301-3p hsa-miR-1303 hsa-miR-1323 hsa-miR-143-3p hsa-miR-144-3p hsa-miR-146a-3p hsa-miR-146b-3p hsa-miR-182-3p hsa-miR-203a-3p hsa-miR-205-3p hsa-miR-20a-3p hsa-miR-3074-3p hsa-miR-3133 hsa-miR-3182 hsa-miR-32-3p hsa-miR-33a-3p hsa-miR-33b-3p hsa-miR-371a-3p hsa-miR-374b-3p
hsa-miR-4272 hsa-miR-4274 hsa-miR-4277 hsa-miR-450b-3p hsa-miR-498-5p hsa-miR-518d-3p hsa-miR-518e-3p hsa-miR-518f-3p hsa-miR-519a-3p hsa-miR-519b-3p hsa-miR-519c-3p hsa-miR-520c-3p hsa-miR-520d-3p hsa-miR-522-3p hsa-miR-523-3p hsa-miR-524-3p hsa-miR-526a-5p hsa-miR-545-3p hsa-miR-548a-5p hsa-miR-548b-3p hsa-miR-548c-3p hsa-miR-548d-3p hsa-miR-548h-5p hsa-miR-548i hsa-miR-548j-5p
hsa-miR-548n hsa-miR-548p hsa-miR-548t-5p hsa-miR-548w hsa-miR-561-3p hsa-miR-569 hsa-miR-579-3p hsa-miR-584-5p hsa-miR-586 hsa-miR-590-3p hsa-miR-628-3p hsa-miR-646 hsa-miR-651-5p hsa-miR-668-3p hsa-miR-888-3p hsa-miR-889-3p

microRNA set: HOPX
